Organism: Homo sapiens
Source: Harmonizome
Sets of genes/proteins extracted from pathway figures in research publications using optical character recognition, updated for 2024

ALDH1L2, AMT, MTHFD1, MTHFD1L, MTHFD2, SHMT2 (PMC10552637__F1; Metabolic cycle of tetrahydrofolate (THF) and the one-carbon (C1) metabolic pathway (Pathway Figure Optical Character Recognition, ))
CPT1A, FASN, HK2, LDHA, MPC1 (PMC10030510__F2; Metabolic regulation of dendritic cell activation and immune function during inflammation (Pathway Figure Optical Character Recognition, ))
C3, CTHRC1, RAC1, RHOA, ROCK2 (PMC2897923__F2; Striking the Target in Wnt-y Conditions: Intervening in Wnt Signaling During Cancer Progression (Pathway Figure Optical Character Recognition, ))
APC, ERBB4, HGF, JUN, RUNX2, WWOX (PMC2832309__F2; WWOX gene and gene product: tumor suppression through specific protein interactions (Pathway Figure Optical Character Recognition, ))
APC, CTNNB1, GSK3B (PMC11202427__F2; WNT signaling pathway (Pathway Figure Optical Character Recognition, ))
BCL2L11, BCL6, EZH2, FES, MSC (PMC10686715__F5; Exosomes secreted by different sources of MSCs regulate the inflammatory microenvironment after myocardial infarction (Pathway Figure Optical Character Recognition, ))
PDK1, PTEN, RHEB, SGK1, TSC1, TSC2 (PMC2657945__F1; The TSC-mTOR signaling (Pathway Figure Optical Character Recognition, ))
AGO1, ARC, CHP1, CHP2 (PMC3246369__F2; Small RNAs in transcriptional gene silencing and genome defence (Pathway Figure Optical Character Recognition, ))
PDK1, PIN1, PIN4, PTEN (PMC1829419__F4; Hypothetical regulatory network influencing honeybee pollen foraging behavior modulated by insulin-like signaling and its effects on ovarian development (Pathway Figure Optical Character Recognition, ))
ACD, CDS1, HLA-A, HLA-C, RHOA, TRH (PMC2519092__F2; Cellular responses after six hours exposure to L (Pathway Figure Optical Character Recognition, ))
FBH1, PCNA, RAD18, SKP1 (PMC2169053__F6; Model for SCF-mediated regulation of hFBH1 and Srs2 turnover in response to DNA damage (Pathway Figure Optical Character Recognition, ))
MTOR, PDK1, PDK2 (PMC22753__F6; A signal transduction pathway leading to the phosphorylation and activation of mTOR in response to insulin (Pathway Figure Optical Character Recognition, ))
BAD, MTOR, PTEN (PMC2593475__F1; PI3K/PTEN/Akt/mTOR Pathway (Pathway Figure Optical Character Recognition, ))
CD2AP, TAB1, TGFB3 (PMC2701191__F4; Regulation of cell junction dynamics by cytokines in the testis - a molecular and biochemical perspective (Pathway Figure Optical Character Recognition, ))
ACE, C2, STS (PMC2679770__F3; Proposed saxitoxin biosynthetic pathway (Pathway Figure Optical Character Recognition, ))
CRP, GAL, GALE, GALM, GALT (PMC186370__F1; Spot 42 RNA mediates discoordinate expression of the E. coli galactose operon (Pathway Figure Optical Character Recognition, ))
BRAF, EGF, EGFR, MTOR, PDK1, PTEN (PMC2912609__F2; Currently available therapies targeting EGFR signaling pathway (Pathway Figure Optical Character Recognition, ))
CS, DCD, NOA1, NPR1 (PMC10975175__F2; Heat stress triggers nitric oxide (NO) production and increases calcium levels (Pathway Figure Optical Character Recognition, ))
APAF1, BAX, BCL2 (PMC1173149__F10; TAp63Alpha-induced apoptosis (Pathway Figure Optical Character Recognition, ))
TRPC5, TRPM8, TRPV1 (PMC10932085__F2; TRPs modulate anti-inflammation in immune cells (Pathway Figure Optical Character Recognition, ))
AGRP, ARC, MC4R, NPY, POMC (PMC2670022__F1; Pharmacological targeting of the serotonergic system for the treatment of obesity (Pathway Figure Optical Character Recognition, ))
ATF6, EIF2A, TG, XBP1 (PMC2999286__F1; The involvement of the Unfolded Protein Response (UPR) signaling in lipid metabolism (Pathway Figure Optical Character Recognition, ))
ADAM17, AKT1, SRC (PMC11007101__F2; Therapeutic prospects of nectin-4 in cancer: applications and value (Pathway Figure Optical Character Recognition, ))
BAD, MTOR, PDK1, PDK2 (PMC2474943__F7; Points of action of flavonoids within PI3K/Akt signalling pathway (Pathway Figure Optical Character Recognition, ))
CTSK, DCSTAMP, MMP9, NFATC1, TRAF6 (PMC10198048__F7; Working model of how Cas regulates osteoclastogenesis (Pathway Figure Optical Character Recognition, ))
IRAK1, TOLLIP, TRAF6 (PMC10933033__F2; TOLLIP-mediated regulation of IL-1R signaling (Pathway Figure Optical Character Recognition, ))
ATF2, PRC1 (PMC2688528__F7; Model of stress -signalling to PRC1: In the nucleus of resting cells, a sub-population of MK2 (and MK3) is associated to PRC1 via specific interaction to Edr2 (and/or Edr1) (Pathway Figure Optical Character Recognition, ))
BAX, PDK1, PI3 (PMC11036006__F13; Exploring the neuroprotection of the combination of astragaloside A, chlorogenic acid and scutellarin in treating chronic cerebral ischemia via network analysis and experimental validation (Pathway Figure Optical Character Recognition, ))
BAX, BID, FAS (PMC2291295__F1; Keratinocyte Apoptosis in Epidermal Development and Disease (Pathway Figure Optical Character Recognition, ))
CDH1, CDH2, CTNNB1, STAT3 (PMC10981756__F7; Mechanism of the antineoplastic role of PQR309 and gemcitabine in nasopharyngeal carcinoma (Pathway Figure Optical Character Recognition, ))

Collection: PFOCR Pathway Figure Associations 2024
